GO term: ferric-chelate reductase activity
Species: Aspergillus nidulans FGSC A4
Database: Gene Ontology annotations
Description: Catalysis of the reaction: 2 Fe3+-chelate + electron donor = 2 Fe2+-chelate + electron acceptor.
Identifier: GO:0000293
Synonyms: ferric chelate reductase activity; iron chelate reductase activity
Parent terms: is a ferric iron reductase activity
Aspect: molecular function
Evidence codes: IBA biological aspect of ancestor; IEA electronic annotation; ISA sequence alignment

Genes annotated directly (2):
- ANIA_07518 (ferredoxin reductase family protein): enables, IBA; IEA
- ANIA_07662 (protein freA): enables, IBA; ISA PMID:12406779

Genes annotated directly: enables, IBA (8):
ANIA_00773, ANIA_03208, ANIA_03837, ANIA_04906, ANIA_06400, ANIA_07981, ANIA_09023, ANIA_10893
